Set: tetradecanoylphorbol
Species: Homo sapiens
Database: Harmonizome dataset GeneRIF Biological Term Annotations
Set type: biological term
Association: gene-biological term associations from literature-supported statements describing functions of genes
Measurement: association by literature curation

Genes (12):
- CARM1 (coactivator associated arginine methyltransferase 1)
- CDKN1A (cyclin dependent kinase inhibitor 1A)
- EGR1 (early growth response 1)
- FOS (Fos proto-oncogene, AP-1 transcription factor subunit)
- FOXO1 (forkhead box O1)
- FOXO4 (forkhead box O4)
- JUN (Jun proto-oncogene, AP-1 transcription factor subunit)
- KAT2B (lysine acetyltransferase 2B)
- MYOG (myogenin)
- PDGFRA (platelet derived growth factor receptor alpha)
- PSEN1 (presenilin 1)
- SFTPA1 (surfactant protein A1)
